# detection of stimulus

Organism: Sus scrofa
Source: Gene Ontology annotations
Aspect: biological process
Further genes annotated only to more specific terms: 1543
Evidence codes: IEA electronic annotation

The series of events in which a stimulus is received by a cell or organism and converted into a molecular signal.

Genes annotated directly (2):
- CADM1 (cell adhesion molecule 1): involved in, IEA
- TLR4 (toll like receptor 4): involved in, IEA

Identifier: GO:0051606
Synonyms: stimulus detection
Parent terms: is a response to stimulus
Child terms with annotated genes: detection of external stimulus (48); detection of abiotic stimulus (48); detection of chemical stimulus (1490); detection of biotic stimulus (14); detection of stimulus involved in sensory perception (1503)
